3-beta-hydroxysteroid dehydrogenase [NAD(P)+]/C4-decarboxylase activity
Schizosaccharomyces pombe, Gene Ontology annotations

Catalysis of the reaction: a 3-beta-hydroxysteroid-4-alpha-carboxylate + NADP+ = a 3-oxosteroid + CO2 + NADPH.

Identifier: GO:0000252
Synonyms: 3beta-hydroxy-4beta-methyl-5alpha-cholest-7-ene-4alpha-carboxylate:NAD(P)+ 3-oxidoreductase (decarboxylating); C-3 sterol dehydrogenase (C-4 sterol decarboxylase) activity
Parent terms: is a steroid dehydrogenase activity, acting on the CH-OH group of donors, NAD or NADP as acceptor
Aspect: molecular function
Evidence codes: IBA biological aspect of ancestor; IEA electronic annotation; ISO sequence orthology

Genes annotated directly (1):
- erg26 (3 beta-hydroxysteroid dehydrogenase/delta 5-to-4-isomerase): enables, IEA; ISO (part of ergosterol biosynthetic process); IBA
